Gene set: Horsepox virus HSPV032 (putative alpha aminitin-sensitive protein, provisional)
Species: Homo sapiens
Database: Enrichr library Virus-Host PPI P-HIPSTer 2020
Set type: human proteins that interact, or are predicted to interact, with a virus or viral protein
Resource: http://phipster.org/

Genes (10):
BAD, BAK1, BBC3, CTNNB1, GRB2, PSMD4, SRC, YWHAH, YWHAQ, YWHAZ
